Ceroid lipofuscinosis neuronal 1
Homo sapiens, Enrichr library Rare Diseases AutoRIF ARCHS4 Predictions

Set type: genes associated with a disease
Resource: https://amp.pharm.mssm.edu/geneshot/

Genes (200):
ABCD1, ABHD12, ABR, ACP2, ACP5, AGAP3, AGPAT3, AMDHD2, AMPD3, ANAPC2, ANXA11, AP1B1, AP5B1, AP5Z1, APH1A, APLP2, ARAP1, ARHGAP31, ARHGEF10L, ARHGEF11, ARHGEF2, ARL8A, ATP6AP1, ATP6V0C, ATP6V1B2,
ATXN7L3, BCL3, C1QA, C1QC, C3AR1, CAMTA2, CAPG, CAPNS1, CCR1, CCR5, CD14, CD163, CD4, CD68, CD81, CEBPB, CHMP4B, CHPF2, CIC, CLCN7, CLPTM1, CMKLR1, CREG1, CSF1R, CTSA,
CTSB, CTSD, CTSH, CTSL, CTSZ, CYBB, CYP27A1, DNAJB2, DNAJC5, DNM2, DPP7, EHBP1L1, EHD1, EMILIN2, ENG, FAM20C, FCGRT, FLII, FPR3, FTL, FURIN, GAA, GAK, GAS7, GM2A,
GNAI2, GNB2, GNS, GPR84, GRAMD4, GRINA, GRN, HCK, HEXB, HMOX1, ICAM1, IFI30, IFNGR2, IGF2R, INF2, ISY1-RAB43, KIAA0930, LAMP1, LASP1, LGALS9, LGMN, LHFPL2, LILRB2, LILRB4, LRP10,
MAFG, MAN2B1, MAPKAPK2, METRNL, MGAT1, MINK1, MMP9, MOGS, MYO9B, NAGLU, NFKB2, NINJ1, NPC2, NPL, NR1H3, NUCB1, OGFR, OSCAR, PACSIN2, PDXK, PFKFB3, PI4K2A, PIK3R5, PILRA, PIP5K1C,
PKD2L1, PLAUR, PLD3, PLEKHM2, PLEKHO2, PLXNB2, PLXND1, PNPLA6, PPARD, PPP1R12C, PPP1R9B, PRKCD, PSAP, RAB20, RAB35, RAB5C, RAB7B, RALGDS, RAPGEF1, RASSF4, RELB, RNH1, RP11-295K3.1, RXRA, SBF1,
SBNO2, SDF4, SEPTIN9, SIGLEC1, SIGLEC9, SIRPA, SLC15A3, SLC36A1, SLC38A10, SLC43A2, SPHK1, SQOR, SQSTM1, SRC, STAB1, STK40, TAOK2, TBC1D2, TBC1D9B, TCIRG1, TFE3, TGOLN2, TICAM1, TLN1, TMBIM1,
TMEM127, TMEM259, TMEM63B, TNFRSF14, TNFRSF1B, TNIP1, TNS3, TOLLIP, TOM1, TPCN1, TPP1, TREM2, TSPAN4, TTYH3, TYMP, UNC93B1, UPF1, USF2, VAC14, VSIG4, WBP2, WDR81, ZDHHC5, ZNF710, ZSWIM8
